Gene set: PMC9886283-Table1.XLSX-target Module Dn symbol-Unnamed 15
Species: Homo sapiens
Database: Enrichr library Rummagene signatures
Study: PMC9886283
Set type: gene sets mined from supplementary tables of open-access papers
Resource: https://rummagene.com/

Labelled down (2009):
A2M, AAAS, AAR2, AARS1, AATF, ABCC2, ABCE1, ABCF1, ABCF3, ABHD8, ABL1, ACACA, ACAD10, ACAT2, ACE, ACIN1, ACLY, ACOT9, ACP6, ACSM3, ACTB, ACTG2, ACTN2, ACVR1, ACVR2A,
ADAM19, ADAMTSL2, ADCY8, ADGRB3, ADGRF5, ADGRL4, ADH5, ADI1, ADM, ADNP, ADO, AEBP1, AFDN, AFG3L2, AGBL2, AGFG1, AGO2, AHCYL1, AIF1, AIMP2, AKAP10, AKR1A1, AKR1B1, AKR1C1, AKR1C2,
AKR1C3, AKR1C4, AKR7A2, AKR7A3, AKR7L, AKT1, ALAS1, ALDH18A1, ALDH1A1, ALDH3A1, ALG6, ALKBH4, ALPK1, ALPL, AMD1, AMPH, AMT, ANAPC5, ANGPTL4, ANK3, ANKRA2, ANKRD26, ANP32B, ANXA2, ANXA2P2,
ANXA6, ANXA7, AOC2, AP1G2, AP5Z1, APBA2, APBB1, APEX1, APOO, APP, APPBP2, APRT, AQP7, AQP7B, AQP7P3, ARAP3, ARCN1, AREL1, ARF1, ARFGAP2, ARFGEF2, ARFIP2, ARHGAP1, ARHGAP22, ARHGAP5,
ARHGEF12, ARID3B, ARL1, ARL4A, ARL6IP1, ARL6IP4, ARMCX1, ARMCX6, ARMH3, ARNT2, ARPC1A, ARPC4, ARPC5L, ARPP19, ARRB1, ARSA, ART3, ARVCF, ASCC3, ASF1B, ASPM, ASS1, ATAD2B, ATF1, ATF7IP2,
ATG2A, ATG2B, ATG4B, ATIC, ATMIN, ATP1B1, ATP2C1, ATP5F1A, ATP5F1C, ATP5IF1, ATP5MC1, ATP5MF, ATP5PB, ATP5PD, ATP6V0B, ATP6V0E2, ATP6V1B2, ATP6V1D, ATP6V1E1, ATP8A1, ATP8B2, ATPAF2, ATXN2L, AUH, AURKA,
AURKB, B2M, B3GALT4, B3GNT3, B4GALT7, B4GAT1, BABAM1, BAG3, BAG5, BANF1, BANK1, BBIP1, BBLN, BBS10, BCKDHB, BCL2L11, BCL7A, BCL7B, BCL7C, BCLAF1, BECN1, BEND5, BET1L, BFSP1, BIN3,
BIRC5, BLCAP, BLMH, BLVRA, BMP5, BMPR1A, BMS1, BNIP3, BNIP3L, BRAP, BRCA1, BRD1, BRD4, BRD8, BRD9, BRF2, BRPF1, BSN, BUB1B, BUB3, BYSL, C1GALT1C1, C1QBP, C2CD5, C3,
CA4, CABP1, CABYR, CACFD1, CACNA1G, CACNA1H, CACNA2D1, CACNA2D2, CACTIN, CALCOCO1, CALML3, CALU, CAMK2N1, CAMK4, CAMSAP2, CAMTA2, CANT1, CAP1, CAPN2, CAPN7, CAPRIN2, CARD14, CARF, CARHSP1, CARS1,
CASC3, CASKIN2, CASP3, CASP6, CAST, CAV1, CAVIN1, CAVIN3, CBFA2T3, CBLL1, CBLL2, CBR1, CBX3, CBX5, CBX7, CCDC170, CCDC25, CCDC57, CCDC68, CCDC86, CCDC9, CCDC90B, CCDC92, CCDC93, CCL8,
CCN1, CCNA2, CCNB1, CCNB2, CCND1, CCND2, CCND3, CCNF, CCNI, CCR4, CCSER2, CCT3, CCT4, CCT5, CCT6A, CCT7, CD151, CD28, CD2AP, CD37, CD44, CD59, CD72, CDC123, CDC20,
CDC25A, CDC25B, CDC34, CDC42, CDC42EP1, CDC6, CDC7, CDCA3, CDCA4, CDCA8, CDH13, CDH18, CDH5, CDH9, CDIP1, CDK1, CDK19, CDK2, CDK4, CDK5, CDK6, CDK7, CDKN1A, CDKN1B, CDKN3,
CDON, CEBPB, CELSR2, CEMIP2, CENPB, CENPF, CENPQ, CEP135, CEP170, CEP192, CEP290, CEP295, CERS4, CETN3, CFH, CFP, CHAC1, CHEK2, CHERP, CHIC2, CHKB, CHM, CHMP6, CHP2, CHPT1,
CHST1, CHST2, CHST3, CHUK, CIAO2B, CIAO3, CIB2, CIRBP, CIRSR, CITED2, CKLF, CLBA1, CLCF1, CLCN6, CLDN3, CLEC16A, CLEC5A, CLIC4, CLN5, CLN8, CLPB, CLSTN1, CLTB, CLTC, CLUH,
CMA1, CMAS, CMTM6, CNDP2, CNKSR1, CNNM4, CNOT7, CNOT9, CNPPD1, COASY, COG2, COG4, COG7, COL15A1, COL4A1, COL5A1, COL5A3, COL8A2, COL9A1, COMMD4, COPB1, COPB2, COPZ2, COQ10B, CORO1A,
COTL1, COX10, COX15, COX17, COX4I1, COX6B1, COX8A, COXFA4L2, CPE, CPLANE1, CPNE3, CPSF4, CPSF7, CPT2, CPTP, CRABP1, CRABP2, CRADD, CREB3L1, CREB3L2, CRELD1, CRHR1, CRISP2, CRK, CRKL,
CRTAP, CRY2, CRYM, CRYZ, CSE1L, CSF1R, CSF2RB, CSK, CSNK1A1, CSNK1G1, CSNK2A2, CSRNP2, CSRNP3, CSRP1, CTBP2, CTC1, CTDSPL, CTLA4, CTNNAL1, CTNNBL1, CTNND1, CTPS1, CTSD, CTSF, CTSK,
CUEDC1, CUL4A, CUX1, CXCL1, CXCL2, CXCL3, CXCR6, CYB561, CYB5R2, CYB5R3, CYTH1, CYTH2, DAAM2, DAG1, DAGLA, DAPP1, DARS1, DARS2, DAZAP2, DBF4, DCAF17, DCAF8, DCHS1, DCK, DCP1A,
DCPH1, DCTD, DCTN1, DCXR, DDIT4, DDR2, DDX1, DDX10, DDX41, DDX46, DECR1, DENND1B, DENND4B, DENND4C, DENND5B, DEPP1, DFFA, DHPS, DHRS1, DHRS3, DIP2C, DIPK1A, DKC1, DLD, DLG1,
DLGAP5, DMD, DNAAF1, DNAI7, DNAJA3, DNAJB1, DNAJB14, DNAJB5, DNAJB6, DNAJC11, DNAJC17, DNAJC28, DNAJC7, DNAJC9, DNALI1, DNM1L, DNMT1, DNMT3A, DNPEP, DOCK1, DOCK3, DOCK5, DOK3, DONSON, DPH2,
DPY19L4, DPYSL2, DRAP1, DSCC1, DSN1, DTYMK, DUS4L, DUSP11, DUSP14, DUSP7, DYNLRB1, DYNLT3, DYRK1B, E4F1, EBNA1BP2, EBP, ECH1, ECHDC2, ECHS1, ECI2, EDEM1, EDF1, EDIL3, EDN1, EEF1AKMT3,
EEF1B2, EEF1D, EEIG1, EFCAB14, EFHD1, EFHD2, EHBP1, EIF1AX, EIF1AY, EIF1B, EIF2B2, EIF2B3, EIF2S1, EIF3B, EIF4EBP1, EIF4G3, EIF5, EIF5A, EIF5A2, EIF5AL1, ELAVL2, ELF2, ELK3, ELOB, ELOVL1,
ELOVL2, ELOVL5, ELOVL6, EMC6, EMC8, EMP3, ENC1, ENO1, ENOPH1, ENSA, ENTPD6, ENTPD7, ENTR1, ENTREP2, EPB41L2, EPRS1, EPS8L2, ERAL1, ERBB2, ERBB4, ERG28, ERO1A, ERP29, ESD, ESRP1,
ESRRG, ETFB, EVL, EXOSC2, EXOSC9, EXT1, EXTL2, EXTL3, EZH2, FABP6, FAM110B, FAM216A, FAM50A, FANCI, FAR2, FARP1, FASTKD5, FAT2, FAU, FBL, FBXO21, FBXO28, FBXO42, FBXO5, FBXO9,
FCGR2A, FCGR2B, FCGR2C, FCRL2, FDFT1, FDPS, FEM1B, FEN1, FEZ2, FFAR3, FGD6, FGF12, FGF9, FHL2, FHOD3, FILIP1L, FKBP11, FKBP15, FKBP1A, FKBP1C, FKBP3, FKBP4, FKRP, FLOT2, FLRT2,
FLT1, FLT3LG, FMO3, FNDC4, FOLR1, FOSL1, FOXF2, FOXM1, FOXO4, FRG1, FRS3, FSCN1, FSTL1, FTL, FURIN, FXN, FXYD1, FXYD5, FXYD6, FXYD6P3, G3BP1, G6PC3, GAA, GAB1, GABBR1,
GABRB3, GABRD, GABRG2, GADD45A, GALE, GALNT7, GATD3, GCKR, GCLM, GCNT1, GDAP1L1, GDF15, GDI1, GEMIN2, GEMIN4, GET1, GFRA2, GFUS, GGNBP2, GINS1, GIPC2, GJA1, GJA5, GJC2, GLOD4,
GLRX, GLS2, GLT8D2, GMEB1, GMFB, GMFG, GMPPA, GNAS, GNB1, GNB5, GNE, GNG12, GNG3, GNPDA1, GNPTAB, GNS, GOLGA1, GOLGA3, GOLT1B, GOSR1, GPATCH2, GPC5, GPD1L, GPR143, GPR19,
GPR37, GPR42, GPR65, GPR85, GPR87, GPRASP1, GPSM2, GRAMD4, GRB7, GRIK1, GRIN2C, GRN, GRP, GSPT1, GSTM2, GTF2A2, GTF2E2, GTF2F1, GTF2H5, GTPBP8, GYS2, GZMK, H2AX, H2AZ1, HACD3,
HADH, HADHB, HAGH, HAND2, HAPLN1, HAPLN2, HAT1, HAUS4, HAX1, HCN2, HDAC2, HDAC5, HDAC9, HDDC2, HDGF, HEATR1, HELLS, HERC4, HERPUD1, HEXB, HIGD1A, HIPK3, HJURP, HLA-DOB, HMG20B,
HMGB2, HMGCS1, HMMR, HNRNPA2B1, HNRNPA3, HNRNPD, HNRNPL, HNRNPU, HOXA1, HOXA10, HOXA2, HPGDS, HPRT1, HPS6, HRH3, HS1BP3, HS2ST1, HSD17B10, HSD17B11, HSD17B14, HSD17B2, HSD17B6, HSP90AA1, HSP90AA4P, HSPA13,
HSPA14, HSPA1A, HSPA4, HSPA5, HSPA8, HSPA9, HSPB1, HSPB3, HSPB8, HSPBP1, HSPD1, HSPE1, HSPG2, HTATSF1, IARS1, IARS2, IBTK, ICA1, ICAM1, ICMT, ID3, IDH1, IER3, IER5, IFIT2,
IFNAR1, IFRD2, IGBP1, IGBP1C, IGF1R, IGFBP2, IGSF9B, IKBKB, IKZF2, IKZF3, IL10, IL1R1, IL36RN, IL6R, IL7, IMP3, IMPDH1, ING4, INPP1, INPP5K, INSIG1, INSL3, INSM1, INTS3, IPO13,
IPO5, IQGAP1, IQSEC1, IQSEC3, IRAK1, IRF7, ISOC2, ITCH, ITGA4, ITGB1, ITGB1BP1, ITGB5, IZUMO4, JADE2, JARID2, JHY, JMJD6, JOSD1, JTB, KANK3, KANSL1L, KANSL2, KAT6A, KATNA1, KBTBD11,
KCNA1, KCNJ4, KCNK3, KCNK7, KCNQ2, KCTD13, KCTD5, KDELR2, KDELR3, KDR, KEAP1, KHDRBS1, KHDRBS3, KHK, KIAA0513, KIF14, KIF15, KIF17, KIF1B, KIF20A, KIF21B, KIF22, KIF23, KIF2C, KIF4A,
KIF4B, KIFBP, KL, KLF11, KLF12, KLF7, KLF8, KLHL22, KLHL26, KPNA1, KPNB1, KRT10, KRT18, KRT19, KRT32, KRT6A, KRT6B, KRT6C, KRT8, KTN1, LAMC1, LAMC2, LBR, LCK, LDAH,
LDB2, LDHA, LDHB, LDLRAD4, LFNG, LGALS3BP, LGALS4, LGMN, LHCGR, LIF, LILRA1, LILRA2, LILRA3, LILRA4, LILRA6, LILRB1, LILRB2, LILRB5, LIN37, LINC02210-CRHR1, LIPA, LITAF, LLGL1, LLGL2, LPAR6,
LPGAT1, LRBA, LRIG1, LRP10, LRP6, LRPAP1, LRRC23, LRRC41, LRRC59, LRRFIP1, LRRN2, LSG1, LSM1, LSM2, LSM4, LSM5, LSM6, LSM7, LSM8, LYPLA1, LYRM1, MACF1, MACO1, MAD2L1, MADCAM1,
MAK16, MALT1, MANBA, MANSC1, MAP1LC3B, MAP1LC3B2, MAP2, MAP2K2, MAP3K13, MAP4K2, MAP9, MAPK6, MAPK8, MAPK8IP2, MAPK8IP3, MAPKAPK2, MAPKAPK3, MAPKBP1, MARCO, MARK1, MAT2A, MAT2B, MBOAT7, MBTD1, MBTPS1,
MCCC2, MCL1, MCM10, MCM3, MCM7, MCOLN3, MCRS1, MCUR1, MDH1, MDM2, MEAF6, MED15, MED27, MED6, MEGF8, MEIS2, MELK, MEPCE, METAP2, METTL13, MEX3C, MGAT2, MIF, MIIP, MINDY3,
MKRN2, MKS1, MLEC, MLF2, MLLT11, MLPH, MMP19, MMP2, MMP27, MMP28, MMP9, MOCS1, MPC2, MPI, MPZL1, MR1, MRFAP1, MRFAP1L1, MRPL12, MRPL19, MRPL20, MRPL23, MRPL3, MRPL35, MRPL42,
MRPL9, MRPS12, MRPS16, MRPS2, MRPS33, MRPS34, MRPS7, MRS2, MRTFA, MRTO4, MSANTD3-TMEFF1, MSH3, MSL1, MSN, MT1X, MT2A, MTDH, MTERF3, MTFR1, MTG1, MTHFD2, MTMR3, MTMR4, MVP, MXI1,
MYCBP, MYCT1, MYL12A, MYL12B, MYO19, MYO1C, MZT2A, MZT2B, N4BP1, N4BP3, NAGLU, NAP1L1, NAP1L2, NAP1L4, NAT9, NBAS, NBEAL2, NCAM1, NCAPG, NCAPG2, NCAPH, NCK2, NCKAP1L, NCOA3, NCOA4,
NCOR2, NCS1, NCSTN, NDRG3, NDRG4, NDUFA3, NDUFA8, NDUFAF1, NDUFAF4, NDUFB2, NDUFC1, NDUFS6, NDUFV2, NECAP1, NECAP2, NECTIN1, NEIL3, NEK2, NEK7, NELFE, NENF, NET1, NFAT5, NFE2L2, NFKBIA,
NFYB, NGRN, NHP2, NIF3L1, NIPA2, NIPSNAP1, NIT1, NIT2, NKX3-1, NME4, NME7, NMRK1, NNAT, NOCT, NOL11, NOLC1, NONO, NOP56, NOTCH1, NOTCH2, NOX4, NPC1, NPC2, NPM3, NPTX2,
NR2F2, NR2F6, NR4A2, NRAS, NRIP1, NRP1, NSA2, NSD2, NSDHL, NSUN3, NT5C2, NT5DC2, NT5E, NUCB2, NUDC, NUDCD3, NUDT1, NUP155, NUP214, NUP37, NUP62, NUP85, NUP88, NUP93, NVL,
NXPH4, NXT1, OARD1, OAZ2, OCEL1, OGFOD1, OGG1, OIP5, OMD, OPN3, OR12D3, ORAI3, ORC1, ORC3, OSBPL10, OSBPL1A, OSBPL2, OSER1, OXA1L, P2RX1, P2RX7, P4HA1, P4HA2, P4HB, PABPC1,
PABPC3, PAF1, PAFAH1B3, PAFAH2, PAK1IP1, PAK4, PANK3, PANX1, PAPSS2, PAQR4, PAQR6, PARD6A, PARP1, PARP2, PAX5, PBLD, PBXIP1, PCBD1, PCBP1, PCBP2, PCBP3, PCBP4, PCCB, PCDH12, PCDH8,
PCDHA9, PCDHB6, PCK1, PCLAF, PCM1, PCMT1, PCNA, PCSK2, PDE10A, PDE1C, PDE6B, PDGFA, PDGFD, PDGFRA, PDHB, PDHX, PDLIM2, PDLIM5, PDLIM7, PDP1, PDPK1, PDPK2P, PDS5A, PDSS1, PDSS2,
PDXDC1, PDXDC2P, PDXK, PEG10, PEX11B, PEX12, PEX14, PFKFB4, PFKL, PFN1, PGAM1, PGAM4, PGGT1B, PGLS, PGRMC1, PHACTR4, PHB1, PHC1, PHC3, PHF11, PHF24, PHKB, PHKG2, PI4K2A, PIGL,
PIGR, PIGV, PIK3R4, PIK3R5, PIM1, PIN1, PIP4K2B, PIP5K1A, PITRM1, PKD2, PKNOX1, PLA2G4A, PLA2G6, PLCH2, PLCXD1, PLD2, PLEKHA5, PLEKHF1, PLEKHF2, PLEKHH3, PLEKHM1, PLGRKT, PLK1, PLOD3, PLPBP,
PLPPR4, PLS1, PLVAP, PLXNB2, PLXNB3, PMM2, PNKP, PNMA2, PNMT, PNO1, PNP, POFUT1, POLA2, POLD1, POLD4, POLDIP2, POLE2, POLQ, POLR1E, POLR2G, POLR2I, POLR2K, POLR2L, POLR3C, POMGNT1,
POP4, POU2F1, POU3F2, PPA2, PPCS, PPIA, PPIB, PPIE, PPM1A, PPM1G, PPP1R12A, PPP1R16B, PPP1R37, PPP1R3C, PPP1R9A, PPP2CA, PPP2R2A, PPP2R3A, PPP2R3C, PPP2R5B, PPP2R5E, PPP3CB, PQBP1, PRAF2, PRCP,
PRDM4, PRDX1, PRELP, PRIM2, PRKACA, PRKAR2B, PRKD3, PRORP, PRPF19, PRPF4, PRPH2, PRRG2, PRRG4, PRSS23, PRUNE1, PRUNE2, PSAT1, PSIP1, PSMA4, PSMB5, PSMB7, PSMB8, PSMC6, PSMD11, PSMD13,
PSMD4, PSME1, PSME2, PSME3IP1, PSME4, PSMG1, PSTPIP2, PTBP3, PTGDR, PTK2, PTK2B, PTK6, PTMS, PTOV1, PTP4A2, PTPN1, PTPN12, PTPN18, PTPN7, PTPRD, PTPRF, PTPRK, PTPRM, PTPRO, PTPRZ1,
PTTG1, PTTG2, PTTG3P, PUF60, PUM3, PXMP2, PXN, PYCR1, QDPR, QPCT, QRICH1, QSOX1, QTRT2, R3HDM4, RAB13, RAB26, RAB36, RAB3D, RAB4A, RAC1, RACGAP1, RAD9A, RAE1, RAN, RANBP1,
RAP1GAP2, RAP2C, RASA2, RASGRP2, RB1, RB1CC1, RBBP7, RBFA, RBKS, RBM15B, RBM28, RBM3, RBMX, RBMX2, RBP1, RBP4, RCBTB2, RCC1L, RCHY1, RCN3, RCOR1, RECK, RECQL4, REEP2, REEP5,
RERGL, RETREG3, RFC4, RGCC, RGN, RGS3, RHBDF2, RHEB, RHOA, RHOQ, RIDA, RIMBP2, RIN2, RIT1, RMC1, RMDN3, RMI1, RNASE1, RNASE6, RNASEH2A, RND3, RNF220, RNF24, RNF4, RNF41,
RNH1, RNMT, RNPEPL1, RNPS1, RORC, RPA1, RPAP3, RPIA, RPL13A, RPL15, RPL19, RPL24, RPL31, RPL32, RPL34, RPL36A, RPL36AL, RPL5, RPL7, RPN1, RPP30, RPP40, RPS12, RPS14, RPS2,
RPS25, RPS27A, RPS29, RPS3A, RPS4X, RPS6, RPS6KA1, RPSA, RPSA2, RPUSD2, RRAGA, RRAGB, RRM1, RRP1, RRP12, RRP1B, RRP7A, RRP7BP, RSAD1, RSAD2, RSL1D1, RSU1, RTCB, RTF2, RTL8A,
RTL8B, RTL8C, RTN2, RTN3, RUBCN, RUNDC3A, RUVBL1, RUVBL2, RWDD1, S100A11, S100A13, S100A14, S100A6, SAC3D1, SACK1E, SACM1L, SACS, SAMD4A, SARAF, SAT1, SAV1, SCAF8, SCAND1, SCAP, SCARB1,
SCGN, SCN3A, SCN3B, SCN7A, SCNM1, SCP2, SCRG1, SCRN1, SDC1, SDHA, SDHB, SEC11A, SEC13, SEC23IP, SEC24C, SEC61A1, SECISBP2L, SEMA3C, SEMA3G, SENP6, SENP7, SERINC5, SERPINB2, SERPINE1, SERPING1,
SET, SETSIP, SF3A2, SF3B2, SF3B3, SF3B5, SFXN1, SFXN3, SGPL1, SH3BGRL, SH3BP5, SH3GL1, SHARPIN, SHB, SHCBP1, SHLD2, SHMT2, SHROOM2, SIDT2, SIGIRR, SIN3B, SINHCAF, SIRT1, SIRT6, SIVA1,
SKIC2, SKIC8, SKP1, SKP2, SLC11A2, SLC16A4, SLC16A5, SLC19A2, SLC1A1, SLC1A3, SLC20A1, SLC22A3, SLC25A10, SLC25A22, SLC25A28, SLC25A4, SLC25A44, SLC25A46, SLC25A5, SLC26A4, SLC27A3, SLC27A5, SLC27A6, SLC2A6, SLC35B1,
SLC38A1, SLC38A10, SLC3A2, SLC44A4, SLC4A3, SLC5A1, SLC67A1, SLC6A16, SLC75A1, SLC7A5, SLC8A2, SLC9A7, SLCO2A1, SLCO4A1, SLIRP, SMARCC1, SMARCD2, SMARCE1, SMC2, SMC4, SMCHD1, SMG1, SMO, SMPX, SMUG1,
SNAI1, SNAI2, SNAPC1, SNAPC5, SNCAIP, SNF8, SNRNP25, SNRNP40, SNRPB2, SNRPD1, SNRPF, SNRPG, SNRPGP15, SNRPN, SNTA1, SNURF, SNX16, SNX3, SNX4, SNX6, SNX7, SOCS2, SORBS3, SORD, SOWAHC,
SOX10, SOX12, SOX13, SOX18, SOX3, SOX9, SP4, SPAG5, SPAG7, SPARC, SPATA20, SPATA7, SPEG, SPON2, SPR, SPRED2, SPRING1, SPTBN1, SQSTM1, SREK1, SRGAP3, SRM, SRP14, SRP9, SRR,
SRRM1, SRSF6, SRSF7, SS18, SSR1, SSRP1, ST6GALNAC4, ST7, STAMBP, STAT1, STAT4, STK25, STMN1, STMN3, STUB1, STX4, STX7, STXBP1, STXBP2, SUCLG2, SUGP1, SULT1E1, SUPT16H, SUPT20H, SUPT6H,
SUPV3L1, SUSD4, SUSD5, SUZ12, SV2B, SYF2, SYPL1, SYT5, TAF10, TAF1B, TAF1C, TAF5, TAF5L, TAF6L, TAPBPL, TARBP2, TARS1, TATDN2, TAX1BP3, TBC1D10B, TBC1D17, TBC1D22A, TBC1D4, TBCB, TBKBP1,
TBP, TCAF1, TCEA2, TCERG1, TCF3, TCN2, TCOF1, TCP1, TCP11L1, TCTN1, TECR, TEFM, TELO2, TENT4A, TERF2IP, TESK1, TFAP2C, TFDP1, TFDP3, TFR2, TGFB1, TGFBI, TGOLN2, THAP11, THBS2,
THOC6, THRA, TIMELESS, TIMM13, TIMM17A, TIMM17B, TIMM9, TIMP1, TIPIN, TJAP1, TK1, TKFC, TKT, TLCD3A, TLE1, TLK2, TLN2, TLR5, TM4SF5, TM6SF1, TM9SF2, TM9SF3, TM9SF4, TMBIM1, TMCO1,
TMED10, TMED9, TMEFF1, TMEM109, TMEM11, TMEM120B, TMEM140, TMEM158, TMEM176A, TMEM184B, TMEM204, TMEM242, TMEM248, TMEM267, TMEM35A, TMEM39B, TMEM40, TMEM50A, TMEM63A, TMEM8B, TMEM97, TMPO, TMSB10, TMUB2, TMX1,
TNFRSF10A, TNFRSF10B, TNFRSF10C, TNFRSF10D, TNFRSF11A, TNFRSF21, TNFRSF4, TNFSF14, TNIP1, TNIP2, TNMD, TNPO3, TOB1, TOB2, TOM1, TOMM20, TOMM34, TOMM40, TOMM70, TOP2A, TOR1A, TOR3A, TOX4, TP53, TP53BP1,
TP53BP2, TP73, TPCN1, TPD52L1, TPGS2, TPI1, TPM1, TPM4, TPPP, TPX2, TRAM2, TRAPPC10, TRAPPC3, TRAPPC4, TRAPPC8, TREM2, TREX2, TRIB1, TRIB3, TRIM13, TRIM2, TRIM23, TRIM24, TRIM28, TRIM29,
TRIM32, TRIM44, TRIM45, TRIM62, TRMU, TROAP, TRPC6, TRPM1, TRPV4, TSC22D2, TSEN2, TSKS, TSKU, TSNAXIP1, TSPAN3, TSPAN31, TSPAN4, TSPAN6, TSPYL4, TSR1, TTC19, TTC38, TTC39A, TTI1, TTLL4,
TTLL7, TUBA1A, TUBB3, TUBB4A, TUBB6, TUG1, TWF2, TXK, TXLNA, TXN, TXNDC9, TXNL1, TXNRD1, TYMS, U2AF1, UBA7, UBAP1, UBE2A, UBE2C, UBE2D2, UBE2L6, UBE2O, UBE2S, UBE4A, UBL5,
UBR2, UBXN4, UCHL1, UCN, UFM1, UGDH, UGP2, UMPS, UNC50, UQCR10, UQCRC1, UQCRFS1, UQCRFS1P1, UQCRQ, URGCP, USF2, USP1, USP15, USP22, USP27X, USP39, USP7, UVRAG, VAMP1, VAPB,
VAT1, VCL, VDAC1, VEGFA, VIL1, VIPAS39, VPS13C, VPS26C, VPS28, VPS41, VTI1B, WARS1, WASHC4, WASHC5, WASL, WDR1, WDR13, WDR19, WDR37, WDR6, WDR82, WDTC1, WIPF2, WNT6, XPO1,
XPO6, YAF2, YBX1, YEATS2, YIF1A, YIPF2, YJU2, YKT6, YME1L1, YTHDC1, ZBP1, ZBTB17, ZBTB48, ZBTB6, ZC2HC1C, ZC3H12A, ZC3H14, ZC3H4, ZCCHC10, ZCCHC8, ZCWPW1, ZFAND1, ZFAND6, ZFP36, ZFP36L1,
ZFP64, ZFPL1, ZFTRAF1, ZFYVE26, ZKSCAN8, ZMPSTE24, ZMYM5, ZNF112, ZNF124, ZNF136, ZNF148, ZNF277, ZNF324, ZNF324B, ZNF354A, ZNF395, ZNF444, ZNF446, ZNF486, ZNF506, ZNF557, ZNF558, ZNF574, ZNF606, ZNF609,
ZNF623, ZNF629, ZNF670, ZNF679, ZNF722, ZNF735, ZNF880, ZNHIT3, ZWILCH
